Organism: Homo sapiens
Source: ChEA3 tissue library, osteoblast
Content: genes co-expressed with the factor in samples of this tissue

Co-expressed genes (300):
MARK2, CARM1, HNRNPUL2-BSCL2, SLC35A2, EIF4G1, BCL9L, POM121, MAML1, WIZ, ZBTB45, ARID1A, CLCF1, ZNF777, FURIN, PRR12, SMAP2, TAF4, SVIL2P, TBC1D25, CHERP, BET1L, POM121C, BCL9, SEC16A, RTL8B,
VAV2, DUSP7, YTHDF1, UBAP2L, SRCAP, PRKACA, SCAMP2, SEPTIN9, SETD1B, SYVN1, KMT2D, UBQLN2, SRPRA, APMAP, HCFC1, PCTP, PPRC1, CKAP4, RERE, MORC2, TMEM214, RRBP1, SAFB, MLLT1, XPO6,
SUFU, SCAF4, PRRC2A, CAPZB, TADA2B, PLOD3, GNB1, SMG7, PPP1R9B, AMPD2, GBF1, IKZF4, BRD4, TMEM184B, ATP2A2, ARHGAP1, BRPF3, TBC1D9, MIDN, TRRAP, NFIC, RTL8C, TBC1D13, SNAPC2, MAGEH1,
GANAB, PRCC, LPCAT1, SLC39A7, NACC1, SH3GL1, SPEN, GNA11, SLC25A22, CISH, ANKRD34A, FRS3, ANKRD52, IMPDH1, ZNF384, SRF, EXTL3, PLPPR2, RUSF1, MAPKAPK2, FAM222B, TEX261, MAGED1, ATXN7L3, ACTN4,
FAM120B, SLC35C1, PPP6R1, LARP1, PIGS, FBRS, FKRP, HSP90B1, NCOA5, GPAT4, ANKRD11, BRD2, USP7, MARVELD1, CCNK, AP3D1, SLC10A3, ELOVL1, POFUT1, MYADM, ATN1, ZC3H4, DOT1L, OSBP, TXNDC5,
GSPT2, EHD2, COG7, ABCF3, FGD1, MIER2, SERTAD3, EIF4H, FAM234A, SELENON, STT3A, SEC24C, UBTF, TFE3, CYB5R3, AREL1, HNRNPUL1, QSOX2, DENND4B, GOLGA2, AGPAT3, SCARA3, CDR2L, CLPTM1, ZC3H18,
GALNT2, MPRIP, CSNK1E, ARCN1, UBE2O, CUL1, WBP1LP2, SPATA2, FKBP10, TICAM1, SLC61A1, PRKCSH, KDELR2, MTF1, RAI1, PLAGL2, KIF7, BTN2A1, PLCB3, ZBED4, MAP7D1, ZDHHC18, TENT4A, DGCR2, PRAF2,
RP11-343C2.11, ZNF764, LIX1L, FSCN1, MGRN1, MOB3A, ALDH18A1, ZNF217, CHAMP1, C11orf24, PRXL2B, EMILIN1, PREP, GDI1, TRAF3, HIRA, AP2A1, SUN2, EPN2, RPN2, WFS1, ST3GAL1, TNPO2, STRN4, COL6A2,
ATP1A1, SUPT6H, UPF1, B4GALT2, ZYX, GNAI2, TMEM256-PLSCR3, SRC, GORASP2, TAF6, ATG9A, AGK, AKT1, TXNDC11, VANGL1, KDM2A, ZNF629, SLX4, PRMT2IP, TSC22D4, ARF1, PPIL2, AGFG2, CFAP184, MED15,
AC008522.1, FAM171A1, ATP13A1, RASA3, RNF4, LARP4B, SLC7A1, CREB3L1, MGAT1, FERMT1, PHF2, NAXD, TPM4, VPS37C, PDIA3, MLXIP, LPCAT4, PDIA6, FAM86HP, NAT10, PEDS1-UBE2V1, RNF26, CTC-435M10.3, RAVER1, UBP1,
NRBP1, PIAS3, DGCR8, AHRR, TBL2, ARL8A, RPRD2, ENTPD6, TNFAIP3, ELF4, FUBP3, PI4KB, NCOR2, MPRIPP1, FAM120A, BAG3, ANKRD13A, GPR75, XKR8, CASP2, NFYA, UNC119B, CAMKK2, TCF3, ABC13-47488600E17.1,
SMARCA4, FOXK2, CTCF, H3P6, GPATCH8, NCOA6, STC2, ZNF703, ATP2B4, WDR82, FOXO3B, ZNF697, SLC25A1P5, PRRC2C, ZDHHC9, DROSHA, DAGLA, AL049829.1, DDOST, CDC42BPB, TRERF1, DHX38, SETD5, LASP1, MAMLD1

Transcription factor: GLYR1 (glyoxylate reductase 1 homolog)
